larval serotonergic T2 neuron
Drosophila melanogaster, Alliance of Genome Resources curated wild-type expression

Larval serotonergic thoracic neuron whose cell body is located close to the ventral midline in the second thoracic segment.

Identifier: FBbt:00110966
Synonyms: larval serotonergic T2-1 and T2-2
Parent terms: is a larval serotonergic thoracic neuron; is a serotonergic T2 neuron

Genes expressed here (1):
- SerT (Serotonin transporter): (third instar larval stage, RNA in situ) PMID:21314480; (third instar larval stage, immunohistochemistry) PMID:21314480
